Organism: Xenopus tropicalis
Source: Xenbase phenotype annotations

Genes whose perturbation gives this phenotype (3):
- gsc (goosecoid homeobox): morpholino injection PMID:25005894
- lhx1 (LIM homeobox 1): morpholino injection PMID:25005894
- trabd2a (TraB domain containing 2A): morpholino injection PMID:22726442

Phenotype: fused eyes
Any abnormal fusion of the eye and the eye.
Identifier: XPO:0133354
Synonyms: abnormal fusion of eye and eye
